Organism: Rattus norvegicus
Source: Rat Genome Database disease ontology annotations (part 1 of 2)
Evidence codes: HEP high-throughput expression pattern; ISO sequence orthology; ISS sequence or structural similarity

Genes annotated directly (949):
- Erlin1: ISO PMID:32228226
- C15h14orf119: ISO PMID:32228226
- A2m (alpha-2-macroglobulin): ISO PMID:32228226 | severity, ISO PMID:32747830
- Tlr8: ISO PMID:33780352
- Aldh9a1: ISO PMID:32228226
- Topors: ISO PMID:32228226
- Birc5: ISO PMID:32228226
- Tmx1: ISO PMID:32407669
- Prss23 (serine protease 23): ISO PMID:32228226
- Me1: ISO PMID:32228226
- Alcam: ISO PMID:32228226
- Capns1: ISO PMID:32228226
- Alox15b: ISO PMID:32228226
- Atp5mc3: ISO PMID:32228226
- Top2a (DNA topoisomerase II alpha): ISO PMID:32228226
- Cybrd1: ISO PMID:32228226
- Clcn4: ISO PMID:32228226
- Wfdc1: ISO PMID:32228226
- Ano5: ISO PMID:32228226
- Sts (steroid sulfatase): ISO PMID:32228226
- Ace2: ISO from CTD PMID:31996437; ISO PMID:32380511; ISS from MouseDO | severity, ISO PMID:32220422; ISO PMID:34668775; ISO PMID:34668780
- Rnf138: ISO PMID:32407669
- Macc1: ISO PMID:32228226
- Ptgs2: ISO PMID:32228226
- Cdc6 (cell division cycle 6): ISO PMID:32228226
- Aldh4a1: ISO PMID:32228226
- Nln: ISO PMID:32228226
- Fgd2: ISO PMID:32228226
- Nrg1: ISO PMID:32228226
- Myh11: ISO PMID:32228226
- Ikzf2: ISO PMID:32228226
- Tmt1a: ISO PMID:32228226
- Trim7: ISO PMID:32228226
- Kcnq1: ISO PMID:32228226
- Cdc25a: ISO PMID:32228226
- Nrep: ISO PMID:32228226
- Lair1: ISO PMID:32228226
- Ldha: ISO PMID:32228226
- Ubc: ISO PMID:32377375
- Stt3a: ISO PMID:32228226
- Pdss1: ISO PMID:32228226
- Exo1: ISO PMID:32228226
- Hdlbp: ISO PMID:32228226
- Arvcf: ISO PMID:32228226
- Gabarapl1: ISO PMID:32377375
- Prdx1: ISO PMID:32228226
- Ctss: ISO PMID:39861814
- Pomp: ISO PMID:32228226
- Gstm1: ISO PMID:32228226
- Sort1: ISO PMID:32228226
- Ccl3: ISO from CTD PMID:31986264 | severity, ISO PMID:31986264; ISO PMID:32360286
- Vps25: ISO PMID:32228226
- Bcat1: ISO PMID:32228226
- Tubg1: ISO PMID:32228226
- Mcl1: ISO PMID:32377375
- Ugcg: ISO from CTD PMID:33639165
- Psmb7: ISO PMID:32228226
- Ccnb1: ISO PMID:32228226
- F8: ISO from CTD PMID:35255492
- Il5ra: ISO PMID:32228226; ISO PMID:32407669
- C3: severity, ISO PMID:32434211; ISO PMID:32747830
- Ky: ISO PMID:32228226
- Zfp366: ISO PMID:32228226
- Nuf2: ISO PMID:32228226
- Milr1: ISO PMID:32228226
- Hmmr: ISO PMID:32228226
- Glrx: ISO PMID:32228226
- Fam131b: ISO PMID:32228226
- Ntrk1: ISO PMID:32228226
- Blvra: ISO PMID:32228226
- Hexb: ISO PMID:32228226
- Ankle1: ISO PMID:32228226
- Atp5f1c: ISO PMID:32228226
- Serpinb10: ISO PMID:32228226
- Capg: ISO PMID:32228226
- Gpnmb: ISO PMID:32228226
- Ccr7: ISO PMID:32377375
- Tspoap1: ISO PMID:32228226
- Ucp2: ISO PMID:32377375
- Sqor (sulfide quinone oxidoreductase): ISO PMID:32228226
- Pax8: ISO PMID:32228226
- Crip2: ISO PMID:32228226
- Ntsr1: ISO PMID:32228226
- Enpp3: ISO PMID:32228226
- Rasgef1b: ISO PMID:32228226
- Mrpl37: ISO PMID:32228226
- Scarb2: ISO PMID:32228226
- Lipa: ISO PMID:32228226
- Hgf: ISO PMID:32228226 | severity, ISO PMID:32360286
- Bet1: ISO PMID:32407669
- Ifitm3: ISO PMID:32407669 | severity, ISO PMID:32348495
- Il2ra: ISO from CTD PMID:32026671 | severity, ISO PMID:32164089; ISO PMID:32297828; ISO PMID:32365221
- Nrp1: ISO PMID:33082293; ISO PMID:34081912
- Pdgfd: ISO PMID:32228226
- Psmb2: ISO PMID:32228226
- Fcmr: ISO PMID:32377375
- Vsig4: ISO PMID:32228226
- Agtr1a: ISO PMID:32228222
- Zbtb32: ISO PMID:32228226
- Tank: ISO PMID:32407669
- Calm2: ISO PMID:32377375
- Pim1: ISO PMID:32377375
- Mgst1: ISO PMID:32228226
- Sgk1: ISO PMID:32377375
- Cct5: ISO PMID:32228226
- C1h19orf84: ISO PMID:32228226
- Kank3: ISO PMID:32228226
- E2f1: ISO PMID:32228226
- Itm2a: ISO PMID:32228226
- Arhgap12: ISO PMID:32407669
- Ifnb1: treatment, ISO PMID:32401715
- Serpinf2: severity, ISO PMID:32747830
- Gfap: ISO PMID:33743046 | disease progression, ISO PMID:32546655
- Csrnp1: ISO PMID:32407669
- Jak2: ISO PMID:32228226
- Pld3: ISO PMID:32228226
- Isg15: ISO PMID:32407669
- Sh3pxd2b (SH3 and PX domains 2B): ISO PMID:32228226
- Tpi1: ISO PMID:32228226
- Tmtc1: ISO PMID:32228226
- Olfml2a: ISO PMID:32228226
- Rmi1: ISO PMID:32228226
- Sh2d2a (SH2 domain containing 2A): ISO PMID:32228226
- Cry1: ISO PMID:32228226
- Stat1: ISO PMID:32407669
- Bmal2: ISO PMID:32228226
- Serpina1: ISO from ClinVar PMID:10194472
- Cd8a (CD8 subunit alpha): ISO PMID:32898168 | exacerbates, ISO PMID:32991819 | severity, ISO PMID:32427582
- Ighv3-72l1: ISO PMID:32228226
- Tagap: ISO PMID:32377375
- Tmem60 (transmembrane protein 60): ISO PMID:32407669
- Il17a: severity, ISO PMID:31986264
- Irf4: ISO PMID:32377375
- Ncald: ISO PMID:32228226
- Tpst1: ISO PMID:32228226
- Marveld1: ISO PMID:32228226
- Sdc1: ISO PMID:32228226
- Mt1-ps3: ISO PMID:32228226; ISO PMID:32377375
- Srgap1: ISO PMID:32228226
- Ccr2 (C-C motif chemokine receptor 2): ISO from CTD PMID:33307546
- Zwint: ISO PMID:32228226
- Tnfsf12 (TNF superfamily member 12): ISO PMID:32407669
- Ctnnd1: ISO PMID:32228226
- Csf2: severity, ISO PMID:31986264
- Zng1a: ISO PMID:32228226
- Snx3: ISO PMID:32228226
- Sdhd: ISO PMID:32228226
- Tpm2: ISO PMID:32228226
- Fth1: severity, ISO PMID:32365221; ISO PMID:32406594
- Tert: ISO from ClinVar PMID:28492532
- Pals2 (protein associated with LIN7 2, MAGUK p55 family member): ISO PMID:32228226
- Ppt1: ISO PMID:32228226
- Pcgf5 (polycomb group ring finger 5): ISO PMID:32407669
- Oas1a: ISO from ClinVar; ISO from CTD PMID:35835913
- Rgs16: ISO PMID:32228226
- Gldn (gliomedin): ISO PMID:32228226
- Cdk1: ISO PMID:32228226
- Tnrc6c: ISO PMID:32228226
- Rhobtb3: ISO PMID:32228226
- Draxin: ISO PMID:32228226
- Trpm2 (transient receptor potential cation channel, subfamily M, member 2): ISO PMID:32228226
- Tk2: ISO PMID:32228226
- Nme7: ISO PMID:32407669
- Mgme1: ISO PMID:32228226
- Slc16a1: ISO PMID:32228226
- Orc1: ISO PMID:32228226
- Fkbp9: ISO PMID:32228226
- Cacna2d2: ISO PMID:32228226
- Plg: treatment, ISO PMID:32275753
- Neo1: ISO PMID:32228226
- Slfn9: ISO PMID:32228226
- Agap1: ISO PMID:32228226
- P2rx4: ISO PMID:32228226
- Polq: ISO PMID:32228226
- RT1-CE16: ISO PMID:32377375
- Atp6v1f: ISO PMID:32228226
- Coro2b: ISO PMID:32228226
- Pgm2: ISO PMID:32228226
- Col6a2: ISO PMID:32228226
- Il10ra: ISO PMID:32407669
- Magee1: ISO PMID:32228226
- Ddit4: ISO PMID:32228226
- Cd2ap: ISO PMID:32407669
- C4bpb: severity, ISO PMID:32747830
- Raph1: ISO PMID:32228226
- Syn2: ISO PMID:32228226
- Mug2: ISO PMID:32228226
- Tmem121b: ISO PMID:32228226
- Kif20a: ISO PMID:32228226
- Slc1a3: ISO PMID:32228226
- Smtn: ISO PMID:32228226
- Zfp831: ISO PMID:32228226
- Ppp1r15b (protein phosphatase 1, regulatory subunit 15B): ISO PMID:32377375
- Rnase1: ISO PMID:32228226
- Ostc: ISO PMID:32228226
- C5: ISO PMID:32228226 | severity, ISO PMID:32417135
- Nek2: ISO PMID:32228226
- Kptn: ISO PMID:32228226
- Matk: ISO PMID:32228226
- Aurka (aurora kinase A): ISO PMID:32228226
- Tnf: ISO from ClinVar PMID:12759288; ISO from CTD PMID:31986264; ISO PMID:32696007 | disease progression, ISO PMID:32345579 | severity, ISO PMID:31986264; ISO PMID:32365221; ISO PMID:32427582
- H1f0: ISO PMID:32228226
- Ifitm2: ISO PMID:32407669
- Fgfrl1: ISO PMID:32228226
- Snapin: ISO PMID:32228226
- Niban2: ISO PMID:32228226
- Mtch2: ISO PMID:32228226
- Akip1: ISO PMID:32228226
- Stac3: ISO PMID:32228226
- Aco2: ISO PMID:32228226
- Mpdu1: ISO PMID:32228226
- Atp5f1b: ISO PMID:32228226
- Zfpm1 (zinc finger protein, multitype 1): ISO PMID:32228226
- Rn5-8s: ISO PMID:32228226
- Clec12b: ISO PMID:32228226
- Ptprs: ISO PMID:32228226
- Asgr2: ISO PMID:32228226
- Ezh2: ISO PMID:32228226
- Brca2: ISO PMID:32228226
- Nectin2 (nectin cell adhesion molecule 2): ISO PMID:32228226
- Tmem123 (transmembrane protein 123): ISO PMID:32407669
- Samsn1: ISO PMID:32407669
- Mterf2 (mitochondrial transcription termination factor 2): ISO PMID:32228226
- Mrpl12: ISO PMID:32228226
- Gimap4: ISO PMID:32377375
- Mib2: ISO PMID:32228226
- Myo1e: ISO PMID:32228226
- Chst13: ISO PMID:32228226
- Bag1: ISO PMID:32407669
- Grhpr: ISO PMID:32228226
- Sec23b: ISO PMID:32228226
- Maoa: ISO PMID:32228226
- Sptlc2: ISO PMID:32228226
- Card6: ISO PMID:32228226
- Fgf2: severity, ISO PMID:31986264
- Ccl27: severity, ISO PMID:32360286
- Slc45a3: ISO PMID:32228226
- Camp: ISO PMID:32228226
- Rras: ISO PMID:32228226
- Ncapg: ISO PMID:32228226
- Cep78: ISO PMID:32228226
- Sox13: ISO PMID:32228226
- Sell: ISO PMID:32407669
- Mt2: ISO PMID:32377375
- Ephb2: ISO PMID:32228226
- Sec11a: ISO PMID:32228226
- Chi3l1: ISO PMID:32228226
- Timm8b: ISO PMID:32228226
- Adamts2: ISO PMID:32228226
- Ascc3: ISO PMID:32407669
- Coro6: ISO PMID:32228226
- E2f2: ISO PMID:32228226
- Lrrc43: ISO PMID:32228226
- Wdr74: ISO PMID:32377375
- Cdc45: ISO PMID:32228226
- Plbd1: ISO PMID:32228226
- Tex2: ISO PMID:32228226
- Vegfa: severity, ISO PMID:31986264
- Slco4a1 (solute carrier organic anion transporter family, member 4a1): ISO PMID:32228226
- Kcne1: ISO PMID:32228226
- Eif4e3: ISO PMID:32407669
- Enpp5: ISO PMID:32228226
- Naga: ISO PMID:32228226
- Arl4c: ISO PMID:32228226
- Knstrn (kinetochore-localized astrin/SPAG5 binding protein): ISO PMID:32228226
- Espl1 (extra spindle pole bodies like 1, separase): ISO PMID:32228226
- Ifit3: ISO PMID:32407669
- Adam9 (ADAM metallopeptidase domain 9): ISO PMID:32228226
- Tmem45a: ISO PMID:32228226
- Cbr1: ISO PMID:32228226
- Nap1l2: ISO PMID:32228226
- Oplah: ISO PMID:32228226
- Il1r1: ISO PMID:32416070 | severity, ISO PMID:31986264; ISO PMID:32360286
- Fcrl6: ISO PMID:32228226
- Llgl2: ISO PMID:32228226
- Prr11: ISO PMID:32228226
- Acvrl1: ISO PMID:32228226
- Akap12: ISO PMID:32228226
- RT1-Db1: ISO PMID:32377375
- Dtl: ISO PMID:32228226
- Slc16a8: ISO PMID:32228226
- Cenpw: ISO PMID:32228226
- Tmem106a (transmembrane protein 106A): ISO PMID:32228226
- Cenpf: ISO PMID:32228226
- Osmr: ISO PMID:32407669
- Dpyd: ISO PMID:32228226
- Unc13b: ISO PMID:32228226
- Gdf11: ISO PMID:32228226
- Spats2l: ISO PMID:32228226
- Dlgap5: ISO PMID:32228226
- Knl1: ISO PMID:32228226
- Arl4d (ARF like GTPase 4D): ISO PMID:32228226
- Flt1: ISO PMID:32228226
- Phactr2: ISO PMID:32407669
- Tmtc2: ISO PMID:32228226
- Tra2b: ISO PMID:32377375
- Mgat4a: ISO PMID:32228226
- Ccl20 (C-C motif chemokine ligand 20): ISO PMID:32407669
- Pkm: ISO PMID:32228226
- Zbtb43: ISO PMID:32228226
- Rgs1: ISO PMID:32407669
- Zfp36: ISO PMID:32377375; ISO PMID:32407669
- Pck2: ISO PMID:32228226
- Elf1: ISO PMID:32407669
- Zfp830: ISO PMID:32228226
- Irf5: ISO PMID:32228226
- Ctsb: ISO PMID:32228226
- Anxa1: ISO PMID:32407669
- Alb: severity, ISO PMID:32198776; ISO PMID:32427582
- Scpep1 (serine carboxypeptidase 1): ISO PMID:32228226
- Slc25a29: ISO PMID:32228226
- Mki67: ISO PMID:32228226
- Hrh4: ISO PMID:32228226
- Cdkn3: ISO PMID:32228226
- Cd79a: ISO PMID:32377375
- Scarna21: ISO PMID:32228226
- C13h1orf115: ISO PMID:32228226
- Slc1a5: ISO PMID:32228226
- Adam15 (ADAM metallopeptidase domain 15): ISO PMID:32228226
- Il4r (interleukin 4 receptor): ISO PMID:32407669
- Tk1: ISO PMID:32228226
- Lim2: ISO PMID:32228226
- Crybg2: ISO PMID:32228226
- Slamf7: ISO PMID:32407669
- Bhlhe40: ISO PMID:32377375
- Colgalt2: ISO PMID:32228226
- P2ry14 (purinergic receptor P2Y14): ISO PMID:32407669
- Ncr3: ISO PMID:32228226
- Lrfn3: ISO PMID:32228226
- Csf1: ISO PMID:32696007 | severity, ISO PMID:32360286
- Cd68: ISO PMID:32377375
- Lmnb1: ISO PMID:32228226
- Hvcn1: ISO PMID:32228226
- Paqr4: ISO PMID:32228226
- Mmp23: ISO PMID:32228226
- Lpl: ISO PMID:32228226
- Cyfip1: ISO PMID:32228226
- Mrpl51: ISO PMID:32228226
- Cdca8: ISO PMID:32228226
- Fn1: ISO PMID:32228226
- Htra1: ISO PMID:32228226
- Tnfrsf1a: ISO from ClinVar PMID:24033266
- Gpx1: ISO PMID:32228226
- F3: severity, ISO PMID:32198776; ISO PMID:32747830
- Rnase2: ISO PMID:32228226
- Areg: ISO PMID:32228226
- Ltbp4 (latent transforming growth factor beta binding protein 4): ISO PMID:32228226
- Egr3 (early growth response 3): ISO PMID:32228226
- Lilrb3: ISO PMID:32228226
- Sap30: ISO PMID:32228226
- Cct8: ISO PMID:32228226
- Lgr6: ISO PMID:32228226
- Rsbn1l: ISO PMID:32407669
- Lamc1: ISO PMID:32228226
- Septin10: ISO PMID:32228226
- Foxn2: ISO PMID:32407669
- Hk1: ISO PMID:32228226
- Zfp683: ISO PMID:32377375
- Tmem182: ISO PMID:32228226
- Tnfrsf22: ISO PMID:32228226
- Ifnl1: ameliorates, ISO PMID:32854108
- Calca: disease progression, ISO PMID:32345579 | severity, ISO PMID:32198776; ISO PMID:32220650
- Ocrl: ISO PMID:32228226
- Cxcl6: ISO PMID:32407669
- Accs: ISO PMID:32228226
- Sowahd (sosondowah ankyrin repeat domain family member D): ISO PMID:32228226
- Flt3: ISO PMID:32228226
- Ms4a4a: ISO PMID:32228226
- Tjp3: ISO PMID:32228226
- Tmem150b: ISO PMID:32228226
- S1pr1 (sphingosine-1-phosphate receptor 1): ISO PMID:32377375
- Mpnd (MPN domain containing): ISO PMID:32228226
- Ldlr: ISO PMID:32228226
- Psmb8: ISO PMID:32407669
- C1qc: ISO PMID:32228226
- Kir3dl1: ISO PMID:32228226
- Kctd3: ISO PMID:32228226
- Tnfsf10 (TNF superfamily member 10): ISO PMID:32228226; ISO PMID:32407669
- Itga7: ISO PMID:32228226
- Dera (deoxyribose-phosphate aldolase): ISO PMID:32228226
- Shmt1: ISO PMID:32228226
- Rnase3 (ribonuclease A family member 3): ISO PMID:32228226
- Lyn: ISO PMID:32407669
- Il2: ISO from CTD PMID:31986264; ISO PMID:32696007 | severity, ISO PMID:31986264
- Atp5pb: ISO PMID:32228226
- Pdgfc: ISO PMID:32228226
- Tsc22d3: ISO PMID:32377375
- Clspn: ISO PMID:32228226
- Aldh1l2: ISO PMID:32228226
- Uaca: ISO PMID:32228226
- Pabpc1: ISO PMID:32377375
- Heatr4: ISO PMID:32228226
- Ccr9: ISO PMID:32228226
- Lgals9: ISO PMID:32228226
- Cmtm2b: ISO PMID:32228226
- Begain: ISO PMID:32228226
- Jun: ISO PMID:32377375
- Rnvu1-7 (RNA, variant U1 small nuclear 7): ISO PMID:32228226
- Gpd2: ISO PMID:32407669
- Depp1: ISO PMID:32228226
- Eaf2: ISO PMID:32228226
- Esrp2: ISO PMID:32228226
- Abo: ISO from CTD PMID:32558485 | susceptibility, ISO PMID:32379894
- Serping1: severity, ISO PMID:32747830
- Marco: ISO PMID:32228226
- Chmp5: ISO PMID:32407669
- Il1b: ISO from CTD PMID:32171193 | severity, ISO PMID:31986264
- Zfp365: ISO PMID:32228226
- Arhgap31: ISO PMID:32228226
- Snx32: ISO PMID:32228226
- Runx3: ISO PMID:32228226
- Reeld1: ISO PMID:32228226
- Echdc3 (enoyl CoA hydratase domain containing 3): ISO PMID:32228226
- Atp11a: ISO from CTD PMID:35255492
- Nog: ISO PMID:32228226
- Gnpda1: ISO PMID:32228226
- Ppdpf: ISO PMID:32377375
- Retn: ISO PMID:32696007
- Yes1: ISO PMID:32228226
- Spr: ISO PMID:32228226
- Cldnd2: ISO PMID:32228226
- Plp2: ISO PMID:32228226
- Plscr1: ISO from CTD PMID:35255492
- Rsad2: ISO PMID:32407669
- Cdhr1: ISO PMID:32228226
- Hp: ISO PMID:32228226
- Nudt16: ISO PMID:32228226
- Akap5: ISO PMID:32228226
- Eef2: ISO PMID:32377375
- Zbtb20: ISO PMID:32228226
- Tlr7: severity, ISO PMID:33650967
- Vim: ISO PMID:32377375
- Gimap7 (GTPase, IMAP family member 7): ISO PMID:32377375
- Ccl7: ISO PMID:32407669 | severity, ISO PMID:32360286
- Bub1b: ISO PMID:32228226
- Tdrd9: ISO PMID:32228226
- Micu1: ISO PMID:32228226
- Troap: ISO PMID:32228226
- Fcrl5: ISO PMID:32228226
- Kif3a: ISO PMID:32228226
- Pla2g15: ISO PMID:32228226
- Ap2s1: ISO PMID:32228226
- Rab11fip5: ISO PMID:32228226
- Gzmb: ISO PMID:32696007
- Ube2c: ISO PMID:32228226
- Bmerb1: ISO PMID:32228226
- Gstt1: severity, ISO PMID:32454047
- Mafb: ISO PMID:32228226
- Ftl1: severity, ISO PMID:32365221; ISO PMID:32406594
- Lta4h: ISO PMID:32228226
- C1galt1: ISO PMID:32407669
- Rhob (ras homolog family member B): ISO PMID:32377375
- Akt3: ISO PMID:32228226
- Mydgf: ISO PMID:32228226
- Hck: ISO from CTD PMID:33617879
- Cdhr3: ISO PMID:32228226
- C3ar1: ISO PMID:32228226; ISO PMID:32407669
- Cxcl16: ISO PMID:32416070
- Txndc5 (thioredoxin domain containing 5): ISO PMID:32377375
- Ccl2: ISO from CTD PMID:31986264; ISO PMID:32416070; ISO PMID:32696007 | severity, ISO PMID:31986264; ISO PMID:32360286; ISO PMID:32427582
- Gas2l3: ISO PMID:32228226
- Gc: disease progression, ISO PMID:32770768 | susceptibility, ISO PMID:32770768
- Pheta2: ISO PMID:32228226
- F2: disease progression, ISO PMID:32345579 | severity, ISO PMID:32198776; ISO PMID:32302954; ISO PMID:32350161
- Tmigd3: ISO PMID:32228226
- Klf4 (KLF transcription factor 4): ISO PMID:32377375
- Opn3: ISO PMID:32228226
- Trip13: ISO PMID:32228226
- Cldn7 (claudin 7): ISO PMID:32228226
- Sgcd: ISO PMID:32228226
- C1h16orf54: ISO PMID:32228226

Disease: COVID-19
A Coronavirus infectious disease that is characterized by fever, cough and shortness of breath and that has material basis in Severe acute respiratory syndrome coronavirus 2 (SARS-CoV-2), a subtype of Betacoronavirus pandemicum.
Identifier: DOID:0080600
Synonyms: 2019-nCoV infection; 2019 Novel Coronavirus (2019-nCoV); COVID19; SARS-CoV-2 infection
Parent terms: is a Coronavirus infectious disease
Child terms with annotated genes: critical COVID-19 (2); severe COVID-19 (12); X-Linked immunodeficiency 74 (1)
